CREB3L1 (cAMP responsive element binding protein 3 like 1)
Homo sapiens, ChEA3 tissue library, fibroblast

Content: genes co-expressed with the factor in samples of this tissue

Co-expressed genes (300):
ATG10, RTN4, FHIP2B, PXDN, CYB5R3, SORBS3, NFIC, EHD2, BASP1, COL1A1, CD248, ATP6V0C, MAGED1, C11orf68, PHF21A, PLBD2, WIZ, EPN1, RP4-613B23.5, CKAP4, MYL9, CLIP3, VPS37B, CDC42EP1, BCL9L,
ZYX, NFIX, NACAD, PPDPF, GRIN3B, PSMD7P1, ACTN1, AP000797.2, RPL23P4, ATN1, RIN3, TGFB1, SSC5D, MYO1C, PTPN23, RELA, AC006509.4, NCOR2, RXRA, CTA-246H3.11, PLXNA3, C11orf24, P3H4, PACS1, RPL5P20,
DNAJC1, CFAP74, RPL35P5, PTMS, IGBP1P1, WASF2, COL5A1, NLGN2, ZNF865, SYDE1, RIPOR1, RRAS, TMEM214, DLGAP4, SELENON, GPC1, RPL5P7, GNAI2, PIP5K1C, BMP1, FKBP10, MAN2B2, HNRNPUL2, EFEMP2, HSPB1,
ATF6B, CNTNAP1, TPGS1, RP11-368M16.6, LOXL1, SERPINH1, LMF2, SKI, SPTB, TNRC18, PRKACA, MLLT1, ADGRA2, CAMTA2, HSPB6, PLEKHG2, SEPTIN9, GSTM1, RPS23P8, PDLIM7, PLOD3, MAP7D1, NUMBL, TFE3, ARHGDIA,
PLXNB2, LRP10, RPL37P2, PCDHGC3, PARVA, POFUT2, CCDC92, MED15, SH3GL1, TRIM8, TIMP2, KDELR1, NUCB1, CERCAM, GRINA, CTIF, TNFRSF1A, DDX42, CTB-50L17.14, ZDHHC8, ENG, CAPNS1, BGN, GLIS2, MARVELD1,
BACE1, BAX, SLC9A1, MAP4, LASP1, TSC22D4, COL1A2, BTBD2, NDST1, RP11-613F7.1, VNN2, WFS1, TTYH3, GNB2, RP11-475C16.1, AKT1S1, COL6A1, RP4-654H19.2, ARHGAP23, NEK9, LOXL2, ZFAND3, STAG3L3, HNRNPA3P4, ARHGAP1,
TNS1, PLEKHO1, MXRA8, LMBR1L, PEA15, FBRS, DNAJC14, IQSEC1, RPS20P22, CAPZB, RAB1B, MGRN1, RAI1, MARK4, PLPPR2, RP11-461G12.2, WIPF1, POLN, BCL3, ANKRD52, MBOAT7, CTDNEP1, MRC2, CD81, CARNS1,
EMILIN1, SIRPA, SCAF1, ZMIZ2, MTCO1P15, ZNF469, G6PD, AP2A2, LTBP3, ARHGAP17, TMEM184B, PPP1R18, SNRPGP2, MAPKAPK2, CIZ1, LRRC37A9P, AC000095.12, FOXJ2, GSK3A, SLC38A10, P3H3, CRIP2, SDF4, ABCA2, INF2,
SLC6A9, RPS7P14, TNFSF12, GAS2L1, DMPK, ZNF764, IGFBP4, CIC, COL6A2, LOX, PPARD, DVL3, FARP1, ELF4, OGFOD3, TEX261, CD151, RP11-113C12.2, TESK1, CCN1, P4HB, HSPG2, CNN2, PAK4, RP11-848P1.9,
BAZ2A, CHID1, VASN, RRBP1, AP2A1, OR13I1P, TMEM240, CSNK1D, TEAD3, TGFB1I1, FBXW8, CSK, PLXND1, CDIPT, ZNF358, TICAM1, ADAMTS2, LAMP1, GNB1, CUEDC1, RAB5B, PTPN21, TLN1, CYP2U1, FURIN,
KCTD11, COL16A1, WDTC1, SCAMP4, SRC, TNS2, MARCHF4, PNPLA2, BAHCC1, CARM1LP, MYO9B, ACTBP6, RAB11B, NRBP2, RP11-548H18.2, MGAT1, CTDSP1, HSPA8P7, MXRA7, COL9A1, GNA11, PLOD1, ACTN4, OSBPL5, LRP1,
MINK1, ENTREP3, UBE2R2, GNA12, PIEZO1, EHBP1L1, DAB2, MEF2D, RP11-112N23.1, PLXNB3, RARA, PLEKHH2, MGAT4B, CTD-2319I12.10, SPEG, CTSZ, HDAC7, ZBTB7A, ARPC3P1, UBXN11, CLSTN1, KLHL6, SLC39A13, SRP72P2, MSANTD1
